microRNA set: ARL4D
Species: Homo sapiens
Database: miEAA, NPInter mature

microRNAs (44):
hsa-miR-151a-3p, hsa-miR-1283, hsa-miR-1914-3p, hsa-miR-384, hsa-miR-4257, hsa-miR-340-3p, hsa-miR-27a-3p, hsa-miR-3123, hsa-miR-590-3p, hsa-miR-4500, hsa-miR-3131, hsa-miR-1184, hsa-miR-21-3p, hsa-miR-96-3p, hsa-miR-1255b-5p, hsa-miR-655-3p, hsa-miR-1255a, hsa-miR-3125, hsa-miR-3150a-3p, hsa-miR-299-3p, hsa-miR-149-3p, hsa-miR-525-3p, hsa-miR-1182, hsa-miR-665, hsa-miR-877-3p,
hsa-miR-1539, hsa-miR-4458, hsa-miR-1271-5p, hsa-miR-548c-3p, hsa-miR-134-5p, hsa-miR-491-3p, hsa-miR-1224-3p, hsa-miR-381-3p, hsa-miR-490-3p, hsa-miR-98-5p, hsa-miR-520a-3p, hsa-miR-300, hsa-miR-27b-3p, hsa-miR-1253, hsa-miR-548x-3p, hsa-miR-1197, hsa-miR-611, hsa-miR-3118, hsa-miR-575
